Phenotype: abnormal heat stress response
Species: Drosophila melanogaster
Database: FlyBase phenotype annotations (phenotypic class, or the anatomical structure affected)
Description: Phenotype that is any abnormality in response to heat (GO:0009408). 'response to heat' is defined as: 'Any process that results in a change in state or activity of a cell or an organism (in terms of movement, secretion, enzyme production, gene expression, etc.) as a result of a heat stimulus, a temperature stimulus above the optimal temperature for that organism.'
Identifier: FBcv:0000410
Synonyms: heat stress response defective
Parent terms: is a abnormal stress response; is a abnormal temperature response
Aspect: phenotypic class

Genes whose perturbation gives this phenotype (64):
- 5-HT1A (5-hydroxytryptamine (serotonin) receptor 1A): 5-HT1A<Δ5kb> PMID:21818550
- Adar (Adenosine deaminase acting on RNA): Adar<P> PMID:11254668
- ap (apterous): ap<56f> (female) PMID:12864915
- Atf-2 (Activating transcription factor-2): Atf-2<c06407> PMID:21703449
- Bcat (Branched chain amino acid transaminase): Bcat<Δ> (dominant) PMID:39838082
- BckdhA (Branched chain keto acid dehydrogenase E1 subunit alpha): Bckdha<Δ> (dominant) PMID:39838082
- BG00218: BG00218<BG00218> (male) PMID:16783380
- BG01272: BG01272<BG01272> (male) PMID:16783380; BG01272<BG01272> (female) PMID:16783380
- BG02257: BG02257<BG02257> (male) PMID:16783380; BG02257<BG02257> (female) PMID:16783380
- BG02514: BG02514<BG02514> (female) PMID:16783380; BG02514<BG02514> (male) PMID:16783380
- cert (ceramide transfer protein): cert<1> PMID:17592126
- CG8176 (uncharacterized protein): Sgip1<KO-WS> (adult stage) PMID:39332416
- Dbct (Dihydrolipoamide branched chain transacylase E2): Dbct<Δ> (dominant) PMID:39838082
- e (ebony): e<unspecified> PMID:14745823
- Fatp1 (Fatty acid transport protein 1): Fatp1<k10307> (dominant, male limited) PMID:22809097
- hep (hemipterous): hep<Act.UAS> (adult stage) PMID:22848763
- His4r (Histone H4 replacement): His4r<Δ42> (adult stage) PMID:33649489
- HP1b (Heterochromatin Protein 1b): HP1b<86> (adult stage) PMID:30346969
- Hsf (Heat shock factor): Hsf<4> (adult stage) PMID:30765784; Hsf<4> (heat sensitive) PMID:16169555
- Hsp23 (Heat shock protein 23): Hsp23<KO1> (P-stage) PMID:34562590; Hsp23<KO2> (P-stage) PMID:34562590; Hsp23<KO2> (adult stage) PMID:34562590; 1 more
- Hsp67Bc (Heat shock gene 67Bc): Hsp67Bc<0> (larval stage) PMID:35434490
- Hsp70Ba (Heat shock protein 70 Ba): Hsp70Ba<jockey> PMID:12519916; Hsp70Ba<P.EC> PMID:12519916; Hsp70Ba<P.ArvZim> PMID:12519916
- iav (inactive): iav<hypoB-1> PMID:12355233
- iPLA2-VIA (calcium-independent phospholipase A2 VIA): iPLA2-VIA<null> PMID:31548400
- Irk2 (Inwardly rectifying potassium channel 2): Irk2<C182S> (semidominant) PMID:38979912; Irk2<L291V> (semidominant) PMID:38979912; Irk2<KO> (semidominant) PMID:38979912; 3 more
- kermit (kermit): kermit<M262> PMID:21029723
- lncRNA:Hsromega (Heat shock RNA omega): lncRNA:Hsrω<56> (recessive) PMID:21399957; lncRNA:Hsrω<EP3128> (recessive) PMID:21399957
- LUBEL (Linear Ubiquitin E3 ligase): LUBEL<CC-SS> (adult stage) PMID:27702987; LUBEL<delR2> (adult stage) PMID:27702987
- mat (materazzi): mat<SK1> PMID:32075729
- Mccc1 (Methylcrotonoyl-CoA carboxylase 1): Mccc1<PL00054> PMID:17374649
- Mekk1 (Mekk1): Mekk1<Ur36> PMID:21703449; Mekk1<Ur36> PMID:11574474
- Mt2 (Methyltransferase 2): Mt2<99> PMID:20679393
- mt:ND2 (mitochondrial NADH-ubiquinone oxidoreductase chain 2): mt:ND2<del1> PMID:25085991
- Nf1 (Neurofibromin 1): Nf1<hs.PT> PMID:17369827; Nf1<P1> PMID:17369827; Nf1<P2> PMID:17369827
- NO66 (Nucleolar protein 66): NO66<EP1316> PMID:20057358
- Obp56h (Odorant-binding protein 56h): Obp56h<DsRed> (male) PMID:36454098
- orb2 (orb2): orb2<c06090> (adult stage) PMID:21900268
- p120ctn (p120 catenin): p120ctn<308> PMID:24349561
- p38a (p38a MAP kinase): p38a<1> (recessive) PMID:19917724; p38a<1> PMID:21737674; p38a<1> (adult stage) PMID:22848763
- p38b (p38b MAP kinase): p38b<Δ45> PMID:22014527; p38b<d27> (recessive) PMID:19917724
- pain (painless): pain<EP2451> (third instar larval stage) PMID:31544607; pain<EP2451> PMID:26395456; pain<EP2451> PMID:21909389
- Parp1 (Poly-(ADP-ribose) polymerase 1): Parp1<CH1> PMID:16219773
- Pgam5 (Phosphoglycerate mutase 5): Pgam5<1> PMID:22347370
- Phae1 (Phaedra 1): Phae1<EI.HA> (larval stage) PMID:40924458; Phae1<TM> (larval stage) PMID:40924458
- Pink1 (PTEN-induced putative kinase 1): Pink1<B9> PMID:22347370
- pk (prickle): pk<1> PMID:39838082
- Rdl (Resistant to dieldrin): Rdl<A301S.55.7> PMID:23959864; Rdl<MD-RR> PMID:23959864
- ReepA (Receptor expression enhancing protein A): ReepA<Δ258> PMID:25096240; ReepA<Δ275> PMID:25096240
- Ric (Ras-related protein interacting with calmodulin): Ric<2> PMID:21737674; Ric<1> PMID:21737674
- rictor (rapamycin-insensitive companion of Tor): rictor<305A> (adult stage) PMID:26054799; rictor<77A> (adult stage) PMID:26054799; rictor<77A> (larval stage) PMID:26054799; 1 more
- Scamp (scamp): Scamp<63A> PMID:25478561
- sei (seizure): sei<HP21840> (adult stage, recessive) PMID:31393878
- SERCA (Sarco/endoplasmic reticulum Ca(2+)-ATPase): SERCA<kum170.tinC> PMID:24098595; SERCA<Kum170> (dominant) PMID:24098595
- shi (shibire): shi<1> PMID:16204210
- Sin1 (SAPK-interacting protein 1): Sin1<e03756> (larval stage) PMID:26054799; Sin1<e03756> (adult stage) PMID:26054799
- slpr (slipper): slpr<BS06> (adult stage) PMID:22848763
- spas (spastin): spas<5.75> PMID:22915107
- Tango2 (Transport and Golgi organization 2): Tango2<G517> (adult stage) PMID:36502486
- Tpi (Triose phosphate isomerase): Tpi<T74R> (adult stage, recessive) PMID:27031109; Tpi<G75E> (adult stage, recessive) PMID:27031109; Tpi<T74R.G75E> (adult stage, recessive) PMID:27031109; 1 more
- Trap1 (Trap1): Trap1<Δ4> PMID:25265088; Trap1<4> PMID:23328674
- Tre1 (Trapped in endoderm 1): Tre1<Δ157> (female) PMID:16783380
- TrpA1 (Transient receptor potential cation channel A1): TrpA1<D-KI> (third instar larval stage) PMID:31735672; TrpA1<A-KI> (third instar larval stage) PMID:31735672; TrpA1<AD-KO> (third instar larval stage) PMID:31735672; 6 more
- Uhg4 (U snoRNA host gene 4): Uhg4<208-ΔF> PMID:36451091; Uhg4<208-ΔG> PMID:36451091
- z (zeste): z<TY1> (larval stage) PMID:40924458
